Oligodontia ORPHA:99798
Homo sapiens, Enrichr library Orphanet Augmented 2021

Set type: genes associated with a disease
Resource: http://www.orphadata.org/

Genes (112):
ADRA2C, AIF1L, AJUBA, AMOTL2, ARHGAP39, ARHGEF16, AXIN2, BAIAP2L1, CAMSAP3, CCNO, CDH3, CDS1, CEP170B, CGN, CKMT1A, CKMT1B, CLDN4, CXADR, DAB2IP, DDR1, DLG3, DLG5, DMKN, DSG2, DSP,
EDA, EDARADD, EFNA1, EGFR, EI24, EPB41L4B, EPCAM, EPHA2, ERBB2, ERRFI1, ESRP1, FAM241B, FERMT1, FGFR1, FGFR3, FHIP1A, FOXA1, FRAS1, GNG12, GOLGA2P7, GRB7, GRHL3, IGSF3, IRF6, JPT2,
KCNK1, KCNS3, KIAA1217, KRT18, KRT19, KRT8, LAMA5, LRIG3, LRP11, LRP6, LRRC1, MAL2, MMP15, MSX1, MSX2, MYO5B, MYO6, NALF2, NCKAP1, NHSL3, NMU, NTF4, OVOL2, PACSIN3, PARD3,
PAX9, PERP, PFN2, PKP3, PLS3, PTPRF, PTPRK, PTPRU, RAB25, RHOV, RHPN2, RIPK4, RTKN, S100A14, SACK1B, SDC1, SEMA3F, SFN, SLC44A3, SNX7, SOX9, SP6, SUMO1, TEAD1, TEAD3,
TEAD4, TFAP2C, TGFA, TLCD3A, TMEM54, TOM1L1, TPBG, TSPAN6, WNT10A, WNT10B, WWC1, YAP1
